Set: alpha6
Organism: Homo sapiens
Source: Harmonizome dataset GeneRIF Biological Term Annotations
Set type: biological term
Association: gene-biological term associations from literature-supported statements describing functions of genes
Measurement: association by literature curation

Genes (45):
- ANGPTL6 (angiopoietin like 6)
- CARD8 (caspase recruitment domain family member 8)
- CD151 (CD151 molecule (Raph blood group))
- CD44 (CD44 molecule (IN blood group))
- CD82 (CD82 molecule)
- CDH1 (cadherin 1)
- CHEK1 (checkpoint kinase 1)
- CHRNA6 (cholinergic receptor nicotinic alpha 6 subunit)
- CHRNB4 (cholinergic receptor nicotinic beta 4 subunit)
- COL4A6 (collagen type IV alpha 6 chain)
- COL6A5 (collagen type VI alpha 5 chain)
- COL6A6 (collagen type VI alpha 6 chain)
- DEFA6 (defensin alpha 6)
- E2F1 (E2F transcription factor 1)
- FER (FER tyrosine kinase)
- GABRA1 (gamma-aminobutyric acid type A receptor subunit alpha1)
- GABRA6 (gamma-aminobutyric acid type A receptor subunit alpha6)
- GIPC1 (GIPC PDZ domain containing family member 1)
- GSTM2 (glutathione S-transferase mu 2)
- ITGA2 (integrin subunit alpha 2)
- ITGA3 (integrin subunit alpha 3)
- ITGA5 (integrin subunit alpha 5)
- ITGA6 (integrin subunit alpha 6)
- ITGAV (integrin subunit alpha V)
- ITGB1 (integrin subunit beta 1)
- ITGB4 (integrin subunit beta 4)
- KDR (kinase insert domain receptor)
- KIT (KIT proto-oncogene, receptor tyrosine kinase)
- KLF9 (KLF transcription factor 9)
- LAMA1 (laminin subunit alpha 1)
- LAMA5 (laminin subunit alpha 5)
- PIK3CA (phosphatidylinositol-4,5-bisphosphate 3-kinase catalytic subunit alpha)
- PMP22 (peripheral myelin protein 22)
- PSMA1 (proteasome 20S subunit alpha 1)
- PTHLH (parathyroid hormone like hormone)
- RAC1 (Rac family small GTPase 1)
- RB1 (RB transcriptional corepressor 1)
- SLC6A4 (solute carrier family 6 member 4)
- SMAD2 (SMAD family member 2)
- SP1 (Sp1 transcription factor)
- SP3 (Sp3 transcription factor)
- STAT1 (signal transducer and activator of transcription 1)
- TGFB1 (transforming growth factor beta 1)
- TP63 (tumor protein p63)
- TUBA1C (tubulin alpha 1c)
